tracheitis
Homo sapiens, Harmonizome dataset DISEASES Text-mining Gene-Disease Association Evidence Scores

A tracheal disease which involves bacterial infection of the trachea often caused by Staphylococcus aureus and streptococci that follows a recent viral upper respiratory infection. The symptoms include barking croup cough, loud squeaking noise while breathing, scratchy feeling in the throat, high fever, and production of large amounts of pus-filled secretions. (Human Disease Ontology, DOID_9392)

Set type: disease
Association: gene-disease associations from automated text-mining of biomedical literature
Measurement: association by text-mining

Genes (29):
LCMT2 B4GALNT2 TUBE1 POLI STAG2 NCS1 REV3L CXCL14 CAV2 SIK1 DLK1 MCAM ASPSCR1 DCXR CXCL13 PGRMC1 CCL20 CLDN1 CLDN7 MMP12 ANGPT1 SAG ALOX5 CAV1 CAT
MUC5B GSR HMOX1 TSPO
